# response to sulfur dioxide (GO:0010477)

Organism: Rattus norvegicus
Source: miEAA, GO Annotations indirect mature

microRNAs (1):
rno-miR-221-5p
